# GOBP_FIBROBLAST_PROLIFERATION

Organism: Mus musculus
Source: MSigDB 2026.2.Mm, GO biological process

fibroblast proliferation

Members (123):
Wnt5a, Lta, Uts2, Mmp9, B4galt7, Uts2r, Pdgfra, Pmaip1, Cdk6, Pex2, Ddr2, Myc, Itgb3, Pawr, Trp53, Morc3, BC004004, Pparg, Mrtfa, Fntb, Bax, Ednra, Pml, Cdkn1a, Nbn,
Kdm8, E2f1, Sirt6, Agtr2, Nras, Gas6, Abl1, Creb1, Fam114a1, Igf1, Nlrc3, Ccnb1, Mir744, Egf, Socs1, Fbxo4, Myb, Btc, Fth1, Il13, Esr1, Ngfr, Aqp1, Pla2g1b, Pdgfc,
Fgf10, Zmpste24, Cripto, Brpf1, Med25, Cdc6, Emd, Ctc1, Serpine1, Fn1, Ptprz1, Zfp469, Wnt1, Sfrp1, Sod2, Cdc73, Agt, Ski, Cd300a, Rnaseh2b, Kcnj8, Gstp1, Pdgfd, Abcc9, Cdk4,
Grk2, Nupr1, Fosl2, Sphk1, Egfr, Ccna2, Lzts2, C1ql4, Ifng, Med31, Pdgfrb, Lig4, Pdgfb, Nf1, Dicer1, Ifi30, Trim32, Tsc2, Tgfb1, Ager, Trp53inp1, Col3a1, Bmi1, Kmt2c, Rasgrf1,
Tgif1, Sp2, Dhx9, Fbln1, Dach1, Cd74, Kcnn4, Fndc3b, Meox2, Pdgfa, Zmiz1, Jun, Xrcc4, Rasa1, Dab2ip, Fbrs, Mif, Prkdc, Anxa2, Parp10, Wapl, Wnt2, Ereg

Exact source: GO:0048144
